Organism: Homo sapiens
Source: miEAA, NPInter mature

microRNAs (41):
hsa-miR-1275, hsa-miR-1284, hsa-miR-130a-3p, hsa-miR-153-3p, hsa-miR-1914-3p, hsa-miR-20a-3p, hsa-miR-217-5p, hsa-miR-219a-2-3p, hsa-miR-23a-3p, hsa-miR-23b-3p, hsa-miR-31-3p, hsa-miR-3143, hsa-miR-3184-5p, hsa-miR-323a-3p, hsa-miR-329-3p, hsa-miR-335-3p, hsa-miR-337-3p, hsa-miR-362-3p, hsa-miR-369-3p, hsa-miR-374a-3p, hsa-miR-374b-3p, hsa-miR-376c-3p, hsa-miR-377-3p, hsa-miR-410-3p, hsa-miR-423-3p,
hsa-miR-4271, hsa-miR-4278, hsa-miR-448, hsa-miR-452-3p, hsa-miR-466, hsa-miR-485-3p, hsa-miR-543, hsa-miR-544a, hsa-miR-556-3p, hsa-miR-579-3p, hsa-miR-603, hsa-miR-625-3p, hsa-miR-655-3p, hsa-miR-664a-3p, hsa-miR-7-2-3p, hsa-miR-885-3p

microRNA set: RNF214
